Organism: Macaca mulatta
Source: Gene Ontology annotations
Aspect: biological process
Evidence codes: IEA electronic annotation

Genes annotated directly (1):
- PPP1R15A (protein phosphatase 1 regulatory subunit 15A): involved in, IEA

Further genes annotated to more specific terms (3):
DNAJC3, NCK1, NCK2

GO term: regulation of translational initiation in response to stress
Any process that modulates the frequency, rate or extent of translation initiation, as a result of a stimulus indicating the organism is under stress.
Identifier: GO:0043558
Synonyms: regulation of translation initiation in response to stress
Parent terms: is a regulation of translational initiation; is a regulation of translation in response to stress
Child terms with annotated genes: regulation of translation initiation in response to endoplasmic reticulum stress (3)
